# protoscolex

Organism: Homo sapiens
Source: Harmonizome dataset TISSUES Text-mining Tissue Protein Expression Evidence Scores
Set type: tissue
Association: protein-tissue associations from automated text-mining of biomedical literature
Measurement: association by text-mining

The scolex of a larval stage of the hydatid tapeworm. Morphologically it resembles the adult scolex. (BRENDA Tissue and Enzyme Source Ontology, BTO_0002304)

Genes (40):
PSMA2, RALB, TXN, ATG4C, PTDSS1, MAEA, EMP2, DDO, ALDOC, ALDOB, ALDOA, BOC, PTPRN2, RPSA, TPO, STAB2, LGALS3, CSF2RA, LAP3, MAP2K3, SAR1A, IARS1, RALA, KMT2A, CD79A,
TGFBR1, GPI, DNTT, CALR, NELFCD, CTSL, CASP3, PFKM, PYY, GOT2, TGFB1, MGAM, NPS, CARD17P, PPY
